# PC(20:3(8Z,11Z,14Z)/18:3(9Z,12Z,15Z))

Organism: Homo sapiens
Source: Harmonizome dataset HMDB Metabolites of Enzymes
Set type: metabolite
Association: protein-metabolite associations by manual literature curation
Measurement: association by literature curation

Genes (77):
- SCGB1A1 (secretoglobin family 1A member 1)
- PLA2G1B (phospholipase A2 group IB)
- PLA2G2A (phospholipase A2 group IIA)
- PLA2G3 (phospholipase A2 group III)
- PLSCR2 (phospholipid scramblase 2)
- PEBP4 (phosphatidylethanolamine binding protein 4)
- LYPLA1 (lysophospholipase 1)
- PLA2G2F (phospholipase A2 group IIF)
- APOA5 (apolipoprotein A5)
- ATP11B (ATPase phospholipid transporting 11B (putative))
- BDH1 (3-hydroxybutyrate dehydrogenase 1)
- LCAT (lecithin-cholesterol acyltransferase)
- PITPNB (phosphatidylinositol transfer protein beta)
- PCYT1A (phosphate cytidylyltransferase 1A, choline)
- ATP9A (ATPase phospholipid transporting 9A)
- ARFGAP1 (ARF GTPase activating protein 1)
- PLA2G4C (phospholipase A2 group IVC)
- CHPT1 (choline phosphotransferase 1)
- ATP10D (ATPase phospholipid transporting 10D (putative))
- LPCAT2 (lysophosphatidylcholine acyltransferase 2)
- PLD2 (phospholipase D2)
- ATP8B1 (ATPase phospholipid transporting 8B1)
- PLD3 (phospholipase D family member 3)
- PLA2G2C (phospholipase A2 group IIC)
- CHKA (choline kinase alpha)
- PLA2G5 (phospholipase A2 group V)
- PLA2G10 (phospholipase A2 group X)
- PLA2G15 (phospholipase A2 group XV)
- PLA2G6 (phospholipase A2 group VI)
- PEBP1 (phosphatidylethanolamine binding protein 1)
- PLA2G4E (phospholipase A2 group IVE)
- ATP8A1 (ATPase phospholipid transporting 8A1)
- PLB1 (phospholipase B1)
- PLA2G4D (phospholipase A2 group IVD)
- PLD4 (phospholipase D family member 4)
- ATP8B3 (ATPase phospholipid transporting 8B3)
- PCTP (phosphatidylcholine transfer protein)
- ATP8B2 (ATPase phospholipid transporting 8B2)
- PITPNM1 (phosphatidylinositol transfer protein membrane associated 1)
- PLSCR4 (phospholipid scramblase 4)
- ATP11C (ATPase phospholipid transporting 11C (ATP11C blood group))
- ATP8B4 (ATPase phospholipid transporting 8B4 (putative))
- MOGAT2 (monoacylglycerol O-acyltransferase 2)
- PITPNM2 (phosphatidylinositol transfer protein membrane associated 2)
- PLSCR1 (phospholipid scramblase 1)
- PLA2G4B (phospholipase A2 group IVB)
- PLA2G4A (phospholipase A2 group IVA)
- PLTP (phospholipid transfer protein)
- SGMS2 (sphingomyelin synthase 2)
- PNPLA6 (patatin like domain 6, lysophospholipase)
- ATP10A (ATPase phospholipid transporting 10A (putative))
- LYPLA2 (lysophospholipase 2)
- PLA2G2D (phospholipase A2 group IID)
- PLSCR3 (phospholipid scramblase 3)
- PLA2G2E (phospholipase A2 group IIE)
- PEMT (phosphatidylethanolamine N-methyltransferase)
- LPCAT1 (lysophosphatidylcholine acyltransferase 1)
- PLA2G4F (phospholipase A2 group IVF)
- CLC (Charcot-Leyden crystal galectin)
- PLA2G12B (phospholipase A2 group XIIB)
- PITPNA (phosphatidylinositol transfer protein alpha)
- ATP8A2 (ATPase phospholipid transporting 8A2)
- PTDSS1 (phosphatidylserine synthase 1)
- SGMS1 (sphingomyelin synthase 1)
- ABCB4 (ATP binding cassette subfamily B member 4)
- PLCD3 (phospholipase C delta 3)
- CEPT1 (choline/ethanolamine phosphotransferase 1)
- PLSCR5 (phospholipid scramblase family member 5)
- ATP11A (ATPase phospholipid transporting 11A)
- PLA2G12A (phospholipase A2 group XIIA)
- PCYT1B (phosphate cytidylyltransferase 1B, choline)
- PLD6 (phospholipase D family member 6)
- LRAT (lecithin retinol acyltransferase)
- PLD1 (phospholipase D1)
- ATP10B (ATPase phospholipid transporting 10B (putative))
- PITPNM3 (PITPNM family member 3)
- LPCAT3 (lysophosphatidylcholine acyltransferase 3)

Link: http://www.hmdb.ca/metabolites/HMDB08404
